Kinase: SRPK1 (SRSF protein kinase 1)
Species: Homo sapiens
Database: KEA3, GTEx.coexp library
Content: genes co-expressed with the kinase across GTEx samples

Co-expressed genes (300):
ABHD5 ADAM8 ADGRE2 ADGRE3 ADGRG3 ALOX5 ALOX5AP ANKRD13A AP5B1 APBB1IP APOBEC3A APOBR AQP9 AREL1 ARHGAP30 ARHGAP9 ARID3A ARID3B ARL11 ARPC2 ARRB2 ATG7 ATP11B B3GNT8 BAZ1A
BIN2 BLOC1S3 BRMS1 BST1 C16orf54 C19orf38 C3orf62 C3orf86P C5AR2 CAPZA1 CASP4 CASP8 CCNJL CCNK CD300LF CD53 CDA CEACAM21 CEACAM3 CHFR CHIC2 CKLF CLEC4A CLEC4D CLP1
CMTM6 CNEP1R1 CNOT10 COP1 CPPED1 CR1 CRLF3 CSF2RA CSF2RB CSF3R CSNK1A1L CTDP1 CWF19L1 CXCR1 CXCR2 CXorf65 CYB5R4 CYRIB CYTH4 DARS1-AS1 DCAF15 DEDD2 DEF6 DHRS13 DHX34
DNTTIP1 DOK3 DUS2 DUSP18 E2F2 EFCAB8 EFHD2 ELL EMB EVI2B EXOSC4 FAM157A FAM53C FBXL20 FCAR FCGR2A FFAR2 FGD3 FGR FPR1 FPR2 FRAT1 FRAT2 FUT7 FYB1
GAPT GCA GCC1 GDAP2 GLE1 GLT1D1 GMEB1 GMIP GP1BA GPR132 GPR141 GPR65 GPSM3 GRK6 H2BC11 H2BC4 H3-3A HBA2 HBB HCG27 HCK HPSE HRH2 ICAM3 IGSF6
IL10RB IL17RA IL18RAP IPMK ITGAM KIAA0825 LAPTM5 LAT2 LCP1 LILRA1 LILRA2 LILRA5 LILRA6 LILRB3 LIMK2 LINC00528 LINC00937 LINC01270 LINC02649 LIPN LMNB1 LPAR2 LRRC25 LUCAT1 LYN
MAK MAPK14 MCTP2 MEFV MIR646HG MKNK1-AS1 MPIG6B MSL3 MSRB1 MTF1 MTMR3 MTX1 MXD1 MXD3 MYD88 MYO1F N4BP1 NAIF1 NAIP NARF NBEAL2 NCF1B NCF1C NCF2 NCF4
NCR1 NFE2 NLRC4 NLRP12 NME8 NOD2 NRBF2 NSUN7 NT5DC4 NUP50 OSCAR OSTF1 PADI4 PEAK3 PELATON PFKFB4 PGS1 PIK3CG PIK3R5 PIRAT1 PLBD1 PLXNC1 PPP1R3D PPP4C PROK2
PSTPIP1 PTPRC PYCARD PYGL QTGAL R3HCC1L RAB3D RAB8A RAC2 RASGRP4 RELT REM2 RFC2 RGL4 RGS18 RGS19 RHOG RIPOR2 RNF149 RPS6KA1 RUBCNL S100A9 S100Z SAMSN1 SCLT1
SELL SELPLG SEMA4A SH3BP1 SHKBP1 SIGLEC14 SIGLEC5 SIGLEC9 SIRPB1 SIRPB2 SIRT7 SLA SLC12A6 SLC12A9 SLC16A3 SLC16A6 SLC22A4 SLC9A8 SMAP2 SNORD89 SNX20 SPI1 SRGN ST20 STK17B
STX3 STXBP2 SYK TACC3 TAF12 TASL TBXAS1 THEMIS2 TLE3 TLR1 TLR2 TLR6 TLR8 TMEM102 TMEM154 TMEM71 TNFRSF10C TNFSF13B TNFSF8 TOP3A TOR2A TRAPPC14 TREM1 TREML2 TREML3P
TRIM25 TSEN34 TUT7 UBALD2 UBE2R2 USP10 USP15 USP32 VAV1 VIM-AS1 VNN2 VNN3P VTI1A WAS XPO6 ZDHHC12 ZDHHC18 ZNF101 ZNF18 ZNF200 ZNF230 ZNF394 ZNF398 ZNF586 ZNF746
